GO term: postsynaptic specialization assembly
Species: Homo sapiens
Database: Gene Ontology annotations
Description: The aggregation, arrangement and bonding together of a set of components to form a postsynaptic specialization, a region that lies adjacent to the cytoplasmic face of the postsynaptic membrane.
Identifier: GO:0098698
Parent terms: is a organelle assembly; is a postsynaptic specialization organization; part of postsynapse assembly
Child terms with annotated genes: postsynaptic density assembly (12)
Aspect: biological process
Evidence codes: IEA electronic annotation

Genes annotated directly: involved in, IEA (4):
- CRK (CRK proto-oncogene, adaptor protein)
- CRKL (CRK like proto-oncogene, adaptor protein)
- NLGN2 (neuroligin 2)
- NTNG2 (netrin G2)

Further genes annotated to more specific terms (11):
C1QL2, C1QL3, CSMD2, NPTX1, NRXN1, NRXN2, NRXN3, PTEN, RELN, SHANK3, ZDHHC12
